# TG(18:3(6Z,9Z,12Z)/20:4(5Z,8Z,11Z,14Z)/18:3(6Z,9Z,12Z))

Organism: Homo sapiens
Source: Harmonizome dataset HMDB Metabolites of Enzymes
Set type: metabolite
Association: protein-metabolite associations by manual literature curation
Measurement: association by literature curation

Genes (34):
LIPC, PNLIP, PNLIPRP2, MOGAT1, PLB1, APOB, CD36, CEL, PNLIPRP1, APOA4, DGAT1, PNPLA3, LIPG, SLC27A1, MOGAT3, CPT1B, APOA1, CPT1A, APOE, CPT2, CETP, PNPLA4, APOC3, DGAT2, MOGAT2,
LIPE, P4HB, APOA5, MTTP, MGLL, LIPA, LIPF, LPL, CES1

Link: http://www.hmdb.ca/metabolites/HMDB53111
